Gene list: ADARB2-AS1
Species: Homo sapiens
Database: Enrichr library lncHUB lncRNA Co-Expression
Set type: genes whose expression correlates most with the named gene across public RNA-seq samples
Resource: https://amp.pharm.mssm.edu/lnchub/

Genes (100):
- AARD (alanine and arginine rich domain containing protein)
- ABCC11 (ATP binding cassette subfamily C member 11)
- ABCC12 (ATP binding cassette subfamily C member 12)
- ACSM1 (acyl-CoA synthetase medium chain family member 1)
- AKAP5 (A-kinase anchoring protein 5)
- ANKEF1 (ankyrin repeat and EF-hand domain containing 1)
- APPBP2 (amyloid beta precursor protein binding protein 2)
- ATXN7L3B (ataxin 7 like 3B)
- C1QTNF4 (C1q and TNF related 4)
- CARNS1 (carnosine synthase 1)
- CASC3 (CASC3 exon junction complex subunit)
- CCDC83 (coiled-coil domain containing 83)
- CCR8 (C-C motif chemokine receptor 8)
- CDK12 (cyclin dependent kinase 12)
- CLEC3A (C-type lectin domain family 3 member A)
- CLTC (clathrin heavy chain)
- CNP (2',3'-cyclic nucleotide 3' phosphodiesterase)
- CNTN2 (contactin 2)
- CPB1 (carboxypeptidase B1)
- CRAT (carnitine O-acetyltransferase)
- CT62 (cancer/testis associated 62)
- DBNDD2 (dysbindin domain containing 2)
- DCAF8L2 (DDB1 and CUL4 associated factor 8 like 2)
- EEIG2 (EEIG family member 2)
- ERMN (ermin)
- FADS2 (fatty acid desaturase 2)
- GDPD1 (glycerophosphodiester phosphodiesterase domain containing 1)
- GPATCH2 (G-patch domain containing 2)
- GPR62 (G protein-coupled receptor 62)
- HAPLN2 (hyaluronan and proteoglycan link protein 2)
- HEATR6 (HEAT repeat containing 6)
- INTS4 (integrator complex subunit 4)
- ITPRID1 (ITPR interacting domain containing 1)
- KCNE4 (potassium voltage-gated channel subfamily E regulatory subunit 4)
- LEO1 (LEO1 component of Paf1/RNA polymerase II complex)
- LRRC63 (leucine rich repeat containing 63)
- LRRC8B (leucine rich repeat containing 8 VRAC subunit B)
- MAG (myelin associated glycoprotein)
- MAP6D1 (MAP6 domain containing 1)
- MBP (myelin basic protein)
- MC5R (melanocortin 5 receptor)
- MED1 (mediator complex subunit 1)
- MED24 (mediator complex subunit 24)
- MOBP (myelin associated oligodendrocyte basic protein)
- MOG (myelin oligodendrocyte glycoprotein)
- MPHOSPH6 (M-phase phosphoprotein 6)
- MPL (MPL proto-oncogene, thrombopoietin receptor)
- MPV17L (MPV17 mitochondrial inner membrane protein like)
- MSL1 (MSL complex subunit 1)
- MUC5B (mucin 5B, oligomeric mucus/gel-forming)
- MUCL1 (mucin like 1)
- NKAIN2 (sodium/potassium transporting ATPase interacting 2)
- NR2F1 (nuclear receptor subfamily 2 group F member 1)
- NSF (N-ethylmaleimide sensitive factor, vesicle fusing ATPase)
- OPALIN (oligodendrocytic myelin paranodal and inner loop protein)
- OR52E6 (olfactory receptor family 52 subfamily E member 6)
- ORMDL3 (ORMDL sphingolipid biosynthesis regulator 3)
- PADI2 (peptidyl arginine deiminase 2)
- PAQR6 (progestin and adipoQ receptor family member 6)
- PCTP (phosphatidylcholine transfer protein)
- PLP1 (proteolipid protein 1)
- POU4F1 (POU class 4 homeobox 1)
- PPM1D (protein phosphatase, Mg2+/Mn2+ dependent 1D)
- PRKAA2 (protein kinase AMP-activated catalytic subunit alpha 2)
- PRR18 (proline rich 18)
- PSMD3 (proteasome 26S subunit, non-ATPase 3)
- PTRH2 (peptidyl-tRNA hydrolase 2)
- PTX4 (pentraxin 4)
- RAB22A (RAB22A, member RAS oncogene family)
- RAB30 (RAB30, member RAS oncogene family)
- RAE1 (ribonucleic acid export 1)
- RGS22 (regulator of G protein signaling 22)
- RNFT1 (ring finger protein, transmembrane 1)
- RPS6KB1 (ribosomal protein S6 kinase B1)
- RUNX1T1 (RUNX1 partner transcriptional co-repressor 1)
- SCD (stearoyl-CoA desaturase)
- SEC16A (SEC16 homolog A, endoplasmic reticulum export factor)
- SERHL2 (serine hydrolase like 2)
- SLC15A5 (solute carrier family 15 member 5)
- SLC50A1 (solute carrier family 50 member 1)
- SMG8 (SMG8 nonsense mediated mRNA decay factor)
- SPTLC2 (serine palmitoyltransferase long chain base subunit 2)
- SRCIN1 (SRC kinase signaling inhibitor 1)
- SUPT4H1 (SPT4 homolog, DSIF elongation factor subunit)
- SYS1-DBNDD2 (SYS1-DBNDD2 readthrough (NMD candidate))
- SYT13 (synaptotagmin 13)
- SYTL2 (synaptotagmin like 2)
- TC2N (tandem C2 domains, nuclear)
- TMEM135 (transmembrane protein 135)
- TMEM144 (transmembrane protein 144)
- TMEM210 (transmembrane protein 210)
- TMEM235 (transmembrane protein 235)
- TMEM86A (transmembrane protein 86A)
- TP53INP2 (tumor protein p53 inducible nuclear protein 2)
- TRIM3 (tripartite motif containing 3)
- TUBD1 (tubulin delta 1)
- USP32 (ubiquitin specific peptidase 32)
- VAPB (VAMP associated protein B and C)
- WFDC10A (WAP four-disulfide core domain 10A)
- WWOX (WW domain containing oxidoreductase)
